MPD1 (Saccharomyces cerevisiae): relations recorded in curated interaction databases

MPD1 interacts with CCR4 (BioGRID) [PMID 29158339]; NAB2 (BioGRID) [PMID 19840948]; ORC1 (BioGRID) [PMID 20595233]; PAB1 (BioGRID) [PMID 22836166]; TPK1 (BioGRID) [PMID 16319894].